Organism: Homo sapiens
Source: Human Phenotype Ontology gene annotations

Genes with this phenotype in their diseases (4):
- MOCS1 (molybdenum cofactor synthesis 1): sulfite oxidase deficiency due to molybdenum cofactor deficiency type A (OMIM:252150)
- MOCS2 (molybdenum cofactor synthesis 2): sulfite oxidase deficiency due to molybdenum cofactor deficiency type B1 (OMIM:252160, 1/1)
- NIT1 (nitrilase 1): brain small vessel disease 4 (OMIM:621313, 3/3)
- SUOX (sulfite oxidase): isolated sulfite oxidase deficiency (OMIM:272300)

Phenotype: Increased urinary sulfite level
The concentration of SO3(2-), i.e., sulfite, in the urine, normalized for urine concentration, is above the upper limit of normal.
Identifier: HP:0011942
Parent terms: is a Abnormal urine metabolite level
